Disease: acute kidney tubular necrosis
Species: Danio rerio
Database: Alliance of Genome Resources disease annotations
Description: An acute kidney failure that is characterized by necrosis of epithelial tubule cells.
Identifier: DOID:12556
Synonyms: acute renal failure with lesion of tubular necrosis; acute renal failure with tubular necrosis; acute tubular necrosis; acute tubule necrosis; ATN - acute tubular necrosis; Lower Nephron Nephroses
Parent terms: is a acute kidney failure
Evidence codes: IEA electronic annotation

Associated genes (7):
- ak4 (adenylate kinase 4): marker via orthology, IEA based on Ak4 (Rno)
- havcr1 (hepatitis A virus cellular receptor 1): marker via orthology, IEA based on HAVCR1 (Hsa)
- nog1 (noggin 1): marker via orthology, IEA based on Nog (Rno)
- tek (TEK tyrosine kinase, endothelial): marker via orthology, IEA based on Tek (Rno)
- gsr (glutathione-disulfide reductase): marker via orthology, IEA based on Gsr (Rno)
- bmp7b (bone morphogenetic protein 7b): marker via orthology, IEA based on Bmp7 (Rno)
- nog3 (noggin 3): marker via orthology, IEA based on Nog (Rno)
